Gene list: hydrogen transport (GO:0006818)
Species: Caenorhabditis elegans
Database: WormEnrichr library GO Biological Process GeneRIF
Set type: genes linked to the term through PubMed papers that mention both

Genes (12):
fat-1, gcy-14, prdx-3, kcc-2, clh-1, abts-1, rft-1, stim-1, sid-2, rft-2, pbo-1, nhx-2
